Organism: Mus musculus
Source: Alliance of Genome Resources curated wild-type expression
Aspect: anatomical structure

Genes expressed here (419):
- Plxnb1: (TS22, RNA in situ) PMID:15661641
- Col4a2: (TS20, RNA in situ) PMID:8725284; (TS17, RNA in situ) PMID:8725284; 1 more
- Ep300: (TS22, immunohistochemistry) PMID:10610021
- Rspo2: (TS22, RNA in situ) PMID:29769720; (TS23, RNA in situ) PMID:17035101
- Prnp: (TS24, immunohistochemistry) PMID:19760599
- Hgf: (TS21, RNA in situ) PMID:8408200
- Slc12a2: (TS24, RNA in situ) PMID:16814616
- Sdcbp (syndecan binding protein): (TS24, immunohistochemistry) PMID:23180153; (TS26, immunohistochemistry) PMID:23180153; 1 more
- Svep1: (TS24, immunohistochemistry) PMID:22654117
- Kdr: (TS22, RNA in situ) PMID:15927453; (TS26, RNA in situ) PMID:11458389; 2 more
- Gtf2ird1: (TS23, knock-in reporter) PMID:17239664
- Cdon: (TS21, RNA in situ) PMID:10974670
- Vcam1 (vascular cell adhesion molecule 1): (TS23, RNA in situ) PMID:8522070; (TS23, immunohistochemistry) PMID:7526952; 2 more
- Nog: (TS18, RNA in situ) PMID:10457010; (TS20, RNA in situ) PMID:21750028; 7 more
- Mapk12: (TS19, RNA in situ) PMID:18177852
- Snai1: (TS23, immunohistochemistry) PMID:16568079; (TS20, RNA in situ) PMID:1483390
- Tnf: (TS22, immunohistochemistry) PMID:7873786; (TS21, immunohistochemistry) PMID:7873786; 1 more
- Anxa6: (TS20, RNA in situ) PMID:30254199
- Qsox1: (TS21, immunohistochemistry) PMID:18034316; (TS24, immunohistochemistry) PMID:18034316
- Fat4: (TS22, RNA in situ) PMID:16059920
- Tmtc3 (transmembrane and tetratricopeptide repeat containing 3): (TS22, knock-in reporter) PMID:21956870; (TS22, RNA in situ) PMID:21956870; 1 more
- Cdkn1b: (TS22, RNA in situ) PMID:23341776; (TS22, immunohistochemistry) PMID:23341776
- Stra6: (TS21, RNA in situ) PMID:9203140
- Creb1: (TS24, immunohistochemistry) PMID:21408140; (TS26, immunohistochemistry) PMID:21408140
- Sdc2: (TS22, RNA in situ) PMID:8187643; (TS21, immunohistochemistry) PMID:8187643; 2 more
- Thbd: (TS24, immunohistochemistry) PMID:8937744; (TS20, immunohistochemistry) PMID:8937744; 3 more
- S100a4: (TS22, immunohistochemistry) PMID:23341776; (TS26, immunohistochemistry) PMID:23341776; 1 more
- Sp1 (trans-acting transcription factor 1): (TS23, immunohistochemistry) PMID:23558680; (TS26, immunohistochemistry) PMID:23558680; 1 more
- Carm1: (TS19, RNA in situ) PMID:18023262
- Hlx: (TS17, RNA in situ) PMID:8901056; (TS19, RNA in situ) PMID:8901056; 1 more
- Sema3f: (TS21, RNA in situ) PMID:11442635; (TS23, RNA in situ) PMID:11442635; 2 more
- Tbx3: (TS22, RNA in situ) PMID:23341776; (TS17, RNA in situ) PMID:23341776; 2 more
- Apoc2 (apolipoprotein C2): (TS23, RNA in situ) PMID:21059267
- Dancr: (TS20, RNA in situ) PMID:24939938; (TS22, RNA in situ) PMID:24939938
- Sox9: (TS20, RNA in situ) PMID:9119111
- Vegfc (vascular endothelial growth factor C): (TS20, RNA in situ) PMID:9012504
- Notch3: (TS21, RNA in situ) PMID:11044610
- Grpr: (TS26, RNA in situ) PMID:12959933; (TS26, RNA in situ) PMID:7753811; 3 more
- Flt1: (TS24, immunohistochemistry) PMID:41015105; (TS24, RNA in situ) PMID:15927453; 2 more
- Birc5: (TS22, immunohistochemistry) PMID:9990045
- Amer1: (TS20, RNA in situ) PMID:20503382
- Mir142: (TS26, RNA in situ) PMID:26327117; (TS20, RT-PCR) PMID:24553287
- Enc1: (TS19, RNA in situ) PMID:15328023
- Zfp26: (TS17, RNA in situ) PMID:18023262; (TS15, RNA in situ) PMID:18023262
- Ltbp3 (latent transforming growth factor beta binding protein 3): (TS21, RNA in situ) PMID:7730318; (TS24, RNA in situ) PMID:7730318
- Notum: (TS21, RNA in situ) PMID:29428562; (TS24, RNA in situ) PMID:29428562; 1 more
- Hoxa5: (TS23, immunohistochemistry) PMID:40816456; (TS20, RNA in situ) PMID:2891502; 6 more
- Lpl: (TS23, RNA in situ) PMID:21059267
- Fgfr1: (TS24, RNA in situ) PMID:1315677; (TS20, RNA in situ) PMID:1315677
- Hoxb2: (TS17, RNA in situ) PMID:8703472; (TS20, RNA in situ) PMID:8703472; 1 more
- Vegfd: (TS25, RNA in situ) PMID:9622638
- Arl13b: (TS22, immunohistochemistry) PMID:32317081
- Rab7: (TS19, RNA in situ) PMID:15328023
- Dchs1: (TS22, RNA in situ) PMID:16059920
- Tnfrsf1a: (TS21, immunohistochemistry) PMID:7873786; (TS22, immunohistochemistry) PMID:7873786; 1 more
- Gata6: (TS26, RNA in situ) PMID:11429286; (TS23, RNA in situ) PMID:11429286; 1 more
- Ctsh: (TS22, immunohistochemistry) PMID:17500053
- Pdgfra: (TS24, RNA in situ) PMID:9374392; (TS24, RNA in situ) PMID:9486531; 5 more
- Tgfb2: (TS17, RNA in situ) PMID:1373953; (TS19, RNA in situ) PMID:11677049
- Dusp9 (dual specificity phosphatase 9): (TS19, RNA in situ) PMID:15328023
- Dcc: (TS22, immunohistochemistry) PMID:12799072; (TS24, immunohistochemistry) PMID:12799072; 1 more
- Ywhae: (TS20, RNA in situ) PMID:7750640; (TS23, RNA in situ) PMID:7750640; 1 more
- Mrc2: (TS24, immunohistochemistry) PMID:18639653; (TS20, immunohistochemistry) PMID:18639653; 4 more
- Bmp4: (TS20, RNA in situ) PMID:8674409; (TS20, RNA in situ) PMID:21750028; 10 more
- Ceacam1: (TS23, immunohistochemistry) PMID:8896983
- Pkdcc: (TS21, knock-in reporter) PMID:19465597
- Rala: (TS20, RNA in situ) PMID:11025226
- Fgf18: (TS23, RNA in situ) PMID:9742123; (TS22, RNA in situ) PMID:16123981
- Pa2g4: (TS19, RNA in situ) PMID:15328023
- Aurkb: (TS21, immunohistochemistry) PMID:34121118; (TS23, immunohistochemistry) PMID:34121118; 1 more
- Myc: (TS22, RNA in situ) PMID:2911736
- Notch2: (TS21, RNA in situ) PMID:11044610; (TS21, RNA in situ) PMID:15882997
- Itga6: (TS20, immunohistochemistry) PMID:8937744; (TS17, immunohistochemistry) PMID:8725284; 3 more
- Gli2: (TS20, RNA in situ) PMID:11472847; (TS20, RNA in situ) PMID:9268579; 4 more
- Lamc1: (TS22, RNA in situ) PMID:8725284; (TS22, RNA in situ) PMID:1292752; 3 more
- Pitrm1: (TS21, RNA in situ) PMID:19877269
- Emilin1: (TS21, RNA in situ) PMID:12475644
- Eln: (TS26, RNA in situ) PMID:9374392; (TS26, RNA in situ) PMID:10970822; 3 more
- Macf1: (TS22, RNA in situ) PMID:10601340
- Igf1: (TS26, immunohistochemistry) PMID:18213577
- Wnt2: (TS22, RNA in situ) PMID:23341776; (TS22, RNA in situ) PMID:11914369; 9 more
- Bmper: (TS21, RNA in situ) PMID:14516682; (TS17, RNA in situ) PMID:14516682; 1 more
- Lmcd1: (TS20, RNA in situ) PMID:16199866
- Adamts9: (TS25, RNA in situ) PMID:15939373; (TS21, RNA in situ) PMID:15939373
- Mapk11: (TS19, RNA in situ) PMID:18177852
- Gpx3: (TS21, RNA in situ) PMID:21948268; (TS26, immunohistochemistry) PMID:21948268; 10 more
- Timeless (timeless circadian clock 1): (TS23, immunohistochemistry) PMID:12950082; (TS18, immunohistochemistry) PMID:12950082; 2 more
- Tgfbi: (TS15, RNA in situ) PMID:15328023; (TS23, RNA in situ) PMID:10913330; 4 more
- Anxa3: (TS19, RNA in situ) PMID:15556938
- Yap1 (yes-associated protein 1): (TS26, immunohistochemistry) PMID:21195117; (TS26, immunohistochemistry) PMID:33195213; 2 more
- Tcf7: (TS25, RNA in situ) PMID:11731265; (TS21, RNA in situ) PMID:8223271; 11 more
- Igfbp4: (TS23, RNA in situ) PMID:7545402
- Hmgn2: (TS22, RNA in situ) PMID:9727833
- Pls3: (TS21, RNA in situ) PMID:37751738
- Foxf2: (TS17, RNA in situ) PMID:14745957
- Hoxb4: (TS19, RNA in situ) PMID:8703472; (TS20, RNA in situ) PMID:2463210; 3 more
- Atoh8: (TS22, RNA in situ) PMID:16937370; (TS24, knock-in reporter) PMID:23836893; 1 more
- Mir17: (TS19, RNA in situ) PMID:17765889; (TS20, RNA in situ) PMID:17765889; 1 more
- Ccnd2: (TS21, immunohistochemistry) PMID:15136151
- Ctsd: (TS20, RNA in situ) PMID:17500053
- Adm: (TS23, immunohistochemistry) PMID:9724050; (TS20, immunohistochemistry) PMID:9724050; 3 more
- Foxl1: (TS15, RNA in situ) PMID:8674414; (TS20, RNA in situ) PMID:8674414
- Sulf1: (TS22, RNA in situ) PMID:17116694
- Col6a3: (TS22, immunohistochemistry) PMID:8806434
- Camsap2: (TS26, immunohistochemistry) PMID:30282632
- Baalc: (TS26, immunohistochemistry) PMID:15749074
- Hoxb6: (TS19, RNA in situ) PMID:8104549
- Cimap3: (TS20, immunohistochemistry) PMID:20643351
- Pald1: (TS22, immunohistochemistry) PMID:22354871
- Spred2: (TS19, knock-in reporter) PMID:20882678
- Fbn1: (TS21, RNA in situ) PMID:7744963; (TS17, RNA in situ) PMID:7744963; 1 more
- Notch1 (notch 1): (TS21, RNA in situ) PMID:15882997
- Stx2: (TS21, immunohistochemistry) PMID:1581962
- Ano6: (TS22, RNA in situ) PMID:18729231
- Tbx5: (TS19, RNA in situ) PMID:12508227; (TS26, RNA in situ) PMID:23341776; 7 more
- Mir20b (microRNA 20b): (TS19, RNA in situ) PMID:17765889
- Dlg5: (TS22, immunohistochemistry) PMID:23466739
- Lsp1: (TS20, RNA in situ) PMID:7706408
- Nr2f2: (TS22, RNA in situ) PMID:15541767
- Fbn2: (TS17, RNA in situ) PMID:7744963; (TS21, RNA in situ) PMID:7744963; 1 more
- Mycn: (TS21, knock-in reporter) PMID:24397388; (TS15, RNA in situ) PMID:8404543; 1 more
- Nr3c1: (TS21, immunohistochemistry) PMID:8726224; (TS25, immunohistochemistry) PMID:8726224; 1 more
- Fgf10: (TS23, knock-in reporter) PMID:28370670; (TS17, RNA in situ) PMID:14697353; 20 more
- Rbp1 (retinol binding protein 1, cellular): (TS22, RNA in situ) PMID:1966045; (TS20, RNA in situ) PMID:1966045
- Cdh2 (cadherin 2): (TS20, immunohistochemistry) PMID:9240562
- Vnn1: (TS19, RNA in situ) PMID:15556938
- Ago2: (TS19, RNA in situ) PMID:16036130
- Col6a2: (TS22, immunohistochemistry) PMID:8806434
- Ppp1ca: (TS22, immunohistochemistry) PMID:15042703; (TS16, immunohistochemistry) PMID:15042703; 5 more
- Lgr4 (leucine-rich repeat-containing G protein-coupled receptor 4): (TS22, RNA in situ) PMID:29769720
- Usp9x: (TS22, RNA in situ) PMID:9178254
- Sftpc (surfactant associated protein C): (TS26, immunohistochemistry) PMID:24860998
- Cyp1b1: (TS19, RNA in situ) PMID:15556938
- Fstl1: (TS22, RNA in situ) PMID:17129766
- Hhip: (TS22, RNA in situ) PMID:10050855
- Cdkn1a (cyclin dependent kinase inhibitor 1A): (TS22, immunohistochemistry) PMID:23341776; (TS22, RNA in situ) PMID:23341776
- Mir19b-2: (TS19, RNA in situ) PMID:17765889
- Nid1: (TS20, northern) PMID:7516699; (TS22, RNA in situ) PMID:7925005; 2 more
- Stip1: (TS24, immunohistochemistry) PMID:19760599; (TS22, immunohistochemistry) PMID:19760599
- Cd2ap: (TS19, immunohistochemistry) PMID:18177421
- Wnt2b: (TS21, RNA in situ) PMID:11507767; (TS21, RNA in situ) PMID:26093309; 1 more
- H1f10 (H1.10 linker histone): (TS23, immunohistochemistry) PMID:28766996
- Mapk13: (TS19, RNA in situ) PMID:18177852
- Hoxa1: (TS21, RNA in situ) PMID:22711520; (TS19, RNA in situ) PMID:9415485
- Daam2: (TS17, RNA in situ) PMID:15533824
- Apcdd1: (TS21, RNA in situ) PMID:15465500
- Acvr1: (TS20, RNA in situ) PMID:7577669
- Apoa1 (apolipoprotein A-I): (TS24, RNA in situ) PMID:21756353; (TS23, RNA in situ) PMID:21756353
- Isl1: (TS15, RNA in situ) PMID:18023262
- Pcna: (TS23, immunohistochemistry) PMID:35682694; (TS26, immunohistochemistry) PMID:35682694; 3 more
- Egfl6: (TS22, RNA in situ) PMID:11044626
- Sned1 (sushi, nidogen and EGF-like domains 1): (TS22, RNA in situ) PMID:15162516
- Cdh11: (TS22, RNA in situ) PMID:7750649
- Efnb1: (TS21, RNA in situ) PMID:7649373
- Boc: (TS20, RNA in situ) PMID:11891987; (TS25, RNA in situ) PMID:11891987; 2 more
- Tgfb3: (TS19, RNA in situ) PMID:11677049
- Col6a1: (TS21, immunohistochemistry) PMID:8853993; (TS24, RNA in situ) PMID:8853993; 1 more
- S1pr3: (TS20, RNA in situ) PMID:18924241
- Zfpm2: (TS21, immunohistochemistry) PMID:22315423; (TS20, knock-in reporter) PMID:16103912; 2 more
- Smad5: (TS15, RNA in situ) PMID:9076683; (TS20, RNA in situ) PMID:9076683
- Nfib: (TS22, RNA in situ) PMID:11850179; (TS24, RNA in situ) PMID:11850179
- Mdk: (TS19, RNA in situ) PMID:1689730; (TS21, RNA in situ) PMID:1689730; 1 more
- Smarcad1: (TS26, RNA in situ) PMID:1489724
- Rdh5: (TS16, RNA in situ) PMID:9539749
- Foxp1: (TS26, immunohistochemistry) PMID:31240265; (TS25, immunohistochemistry) PMID:31240265; 3 more
- Fgfr4: (TS22, RNA in situ) PMID:1723680
- Fbln1: (TS24, immunohistochemistry) PMID:8850569; (TS21, RNA in situ) PMID:8850569; 2 more
- Wnt5a: (TS22, RNA in situ) PMID:23341776; (TS19, RNA in situ) PMID:18364260
- Ltbp1: (TS17, immunohistochemistry) PMID:9931372
- Gpc6 (glypican 6): (TS21, RNA in situ) PMID:10480909; (TS19, RNA in situ) PMID:10480909
- Edn1: (TS20, RNA in situ) PMID:8575440; (TS19, RNA in situ) PMID:8575440
- Tacc1: (TS21, immunohistochemistry) PMID:16496324
- Znrf3: (TS22, RNA in situ) PMID:29769720
- Abca1: (TS19, RNA in situ) PMID:8617198
- Sox11: (TS22, RNA in situ) PMID:18403418
- Ctsz: (TS20, RNA in situ) PMID:17500053
- Mmp2: (TS22, RNA in situ) PMID:1373140
- Mrtfb: (TS23, RNA in situ) PMID:12397177
- Ets1: (TS22, RNA in situ) PMID:15541767
- Gpx2: (TS21, RNA in situ) PMID:21323725; (TS24, RNA in situ) PMID:21323725; 4 more
- Ntn3 (netrin 3): (TS21, RNA in situ) PMID:15186747; (TS19, RNA in situ) PMID:15186747
- Gli1: (TS22, RNA in situ) PMID:8150204; (TS22, RNA in situ) PMID:32317081; 5 more
- Mmab: (TS20, RNA in situ) PMID:23022071
- Lef1: (TS20, immunohistochemistry) PMID:11731265; (TS19, immunohistochemistry) PMID:11731265; 12 more
- Fgf1: (TS21, RNA in situ) PMID:9428423
- Chrdl1: (TS21, RNA in situ) PMID:11118896
- Tcf7l2: (TS20, RNA in situ) PMID:11731265; (TS20, immunohistochemistry) PMID:11731265; 5 more
- Arnt2: (TS23, RNA in situ) PMID:12502753; (TS21, RNA in situ) PMID:12502753
- Itgb1: (TS22, RNA in situ) PMID:7521231
- Unc5c (unc-5 netrin receptor C): (TS21, RNA in situ) PMID:15186747
- Hoxb5: (TS17, RNA in situ) PMID:8703472; (TS20, immunohistochemistry) PMID:1353982; 11 more
- Galnt1 (polypeptide N-acetylgalactosaminyltransferase 1): (TS22, RNA in situ) PMID:11159923
- Cdkn1c: (TS21, immunohistochemistry) PMID:11677056; (TS23, immunohistochemistry) PMID:11677056
- Itga9: (TS24, immunohistochemistry) PMID:22654117
- Sfpq: (TS19, RNA in situ) PMID:15328023
- Crispld2 (cysteine-rich secretory protein LCCL domain containing 2): (TS24, immunohistochemistry) PMID:31107524; (TS20, RNA in situ) PMID:17670908; 1 more
- Sdc1: (TS22, immunohistochemistry) PMID:7867507; (TS21, immunohistochemistry) PMID:8187643
- Mga: (TS20, knock-in reporter) PMID:29066359
- Pygo2 (pygopus 2): (TS26, immunohistochemistry) PMID:17458864
- Slit3: (TS26, immunohistochemistry) PMID:12609596; (TS24, immunohistochemistry) PMID:12609596; 2 more
- Bmp1: (TS24, RNA in situ) PMID:8174772
- Hmcn1: (TS22, RNA in situ) PMID:34504132
- Saa3: (TS19, RNA in situ) PMID:15556938
- Hmgn1: (TS20, immunohistochemistry) PMID:16382150
- Cspg4: (TS22, immunohistochemistry) PMID:12598306
- Ca2 (carbonic anhydrase 2): (TS22, RNA in situ) PMID:17626619
- Hoxc6: (TS20, RNA in situ) PMID:2458223
- Timm8a1: (TS19, RNA in situ) PMID:15328023
- Dact1 (dishevelled-binding antagonist of beta-catenin 1): (TS17, RNA in situ) PMID:16881060
- Cited2: (TS25, knock-in reporter) PMID:18358466
- Casp3: (TS26, immunohistochemistry) PMID:18213577
- Tubg1: (TS22, immunohistochemistry) PMID:32317081
- Mmaa (methylmalonic aciduria (cobalamin deficiency) type A): (TS19, RNA in situ) PMID:23022071
- Igfbp2: (TS20, RNA in situ) PMID:7545402; (TS23, RNA in situ) PMID:7545402
- Ntn1: (TS22, immunohistochemistry) PMID:12799072; (TS24, immunohistochemistry) PMID:12799072; 1 more
- Ccnd3: (TS21, immunohistochemistry) PMID:15136151
- Ptch1: (TS26, RNA in situ) PMID:9006067; (TS20, RNA in situ) PMID:40816456; 13 more
- Lamb1: (TS20, RNA in situ) PMID:7516699; (TS23, RNA in situ) PMID:8725284; 3 more
- Apoa2: (TS23, immunohistochemistry) PMID:21756353; (TS26, immunohistochemistry) PMID:21756353; 3 more
- Col4a1: (TS17, RNA in situ) PMID:8725284; (TS24, RNA in situ) PMID:8725284; 3 more
- Prkd2: (TS22, RNA in situ) PMID:16377259; (TS26, RNA in situ) PMID:16377259
- Itga4: (TS24, immunohistochemistry) PMID:8937744; (TS22, immunohistochemistry) PMID:8937744
- Eaf2: (TS23, RNA in situ) PMID:14517999
- Fgfr2: (TS21, immunohistochemistry) PMID:32127497; (TS19, RNA in situ) PMID:10518547; 2 more
- Jag2: (TS21, RNA in situ) PMID:11044610
- Mmachc: (TS19, RNA in situ) PMID:21536470
- Foxf1: (TS18, RNA in situ) PMID:11943666; (TS18, RNA in situ) PMID:17962963; 11 more
- Hspg2: (TS16, immunohistochemistry) PMID:8951060; (TS21, immunohistochemistry) PMID:9337134
- Satb1: (TS26, immunohistochemistry) PMID:17330803
- Arnt (aryl hydrocarbon receptor nuclear translocator): (TS23, RNA in situ) PMID:12502753; (TS26, immunohistochemistry) PMID:22094019; 3 more
- Pbx1 (pre B cell leukemia homeobox 1): (TS19, immunohistochemistry) PMID:11118899; (TS24, immunohistochemistry) PMID:11118899; 1 more
- Sfrp2: (TS22, immunohistochemistry) PMID:11731265; (TS19, immunohistochemistry) PMID:11731265; 1 more
- Id3: (TS24, RNA in situ) PMID:8922523; (TS21, RNA in situ) PMID:7655079
- Fendrr: (TS20, RNA in situ) PMID:24939938; (TS22, RNA in situ) PMID:24939938; 1 more
- Wls: (TS22, immunohistochemistry) PMID:20549736; (TS22, RNA in situ) PMID:20549736
- Pdgfb: (TS26, immunohistochemistry) PMID:18213577; (TS22, RNA in situ) PMID:9374392
- Aimp1: (TS22, RNA in situ) PMID:10878614
- Lepr (leptin receptor): (TS22, RNA in situ) PMID:10711499
- Bicc1: (TS20, RNA in situ) PMID:11231089
- Akr1a1: (TS21, RNA in situ) PMID:10842086; (TS22, RNA in situ) PMID:10842086
- Hmga2: (TS20, RNA in situ) PMID:17332316; (TS21, immunohistochemistry) PMID:30654938; 1 more
- Dlk1: (TS24, immunohistochemistry) PMID:30888503
- Nmbr: (TS22, RNA in situ) PMID:12959933; (TS26, RNA in situ) PMID:12959933; 1 more
- Tgif2: (TS23, RNA in situ) PMID:15749073
- Wnt11: (TS24, RNA in situ) PMID:11914369; (TS20, RNA in situ) PMID:11914369; 1 more
- Crhr2 (corticotropin releasing hormone receptor 2): (TS25, RNA in situ) PMID:21050473
- Bmp5: (TS22, RNA in situ) PMID:9475750; (TS21, RNA in situ) PMID:7958439; 2 more
- Cav1: (TS16, immunohistochemistry) PMID:11748292
- Arf6: (TS21, RNA in situ) PMID:21069828; (TS23, RNA in situ) PMID:21069828
- Plxna2: (TS22, RNA in situ) PMID:15661641
- Bmp7: (TS21, RNA in situ) PMID:7490098
- Tomm40: (TS19, RNA in situ) PMID:15328023
- Fancc: (TS25, RNA in situ) PMID:8789444; (TS21, RNA in situ) PMID:8789444; 1 more
- Etv4: (TS23, RNA in situ) PMID:12941618; (TS23, RNA in situ) PMID:9285689; 5 more
- Col15a1: (TS21, immunohistochemistry) PMID:11827796
- Psen1: (TS26, immunohistochemistry) PMID:21195117; (TS24, immunohistochemistry) PMID:21195117; 1 more
- Hoxa2: (TS21, RNA in situ) PMID:22711520
- Mdm2: (TS22, RNA in situ) PMID:9651526
- Sp3: (TS21, immunohistochemistry) PMID:23558680; (TS23, immunohistochemistry) PMID:23558680; 1 more
- Lama1: (TS20, northern) PMID:7516699; (TS17, RNA in situ) PMID:1292752; 2 more
- Galnt2 (polypeptide N-acetylgalactosaminyltransferase 2): (TS22, RNA in situ) PMID:11159923
- Meis2: (TS21, immunohistochemistry) PMID:22315423
- Bsg: (TS21, RNA in situ) PMID:9639355; (TS23, RNA in situ) PMID:9639355
- Adam17: (TS24, immunohistochemistry) PMID:11254358; (TS26, immunohistochemistry) PMID:11254358
- Tagln (transgelin): (TS26, immunohistochemistry) PMID:23341776; (TS24, immunohistochemistry) PMID:23341776; 1 more
- Ccnd1: (TS21, immunohistochemistry) PMID:15136151
- Gata5: (TS20, RNA in situ) PMID:9119112
- Tubg2: (TS22, immunohistochemistry) PMID:32317081
- Gata4: (TS20, knock-in reporter) PMID:30530745
- Dmd (dystrophin, muscular dystrophy): (TS20, RNA in situ) PMID:1429837; (TS22, RNA in situ) PMID:1429837
- Igf2r: (TS21, immunohistochemistry) PMID:9115713; (TS23, RNA in situ) PMID:9115713; 4 more
- Hnrnph1: (TS20, immunohistochemistry) PMID:11404082
- Hmox2 (heme oxygenase 2): (TS20, immunohistochemistry) PMID:37480265
- Sulf2: (TS22, RNA in situ) PMID:20503373; (TS22, RNA in situ) PMID:17116694; 2 more
- Tgm2: (TS24, immunohistochemistry) PMID:31107524; (TS26, immunohistochemistry) PMID:31107524
- Frem1: (TS22, RNA in situ) PMID:17240369; (TS22, RNA in situ) PMID:23536828
- Tnc: (TS20, immunohistochemistry) PMID:8601035
- Myh11: (TS23, immunohistochemistry) PMID:15136151
- Tbx10: (TS20, RNA in situ) PMID:9545502
- Robo1: (TS20, immunohistochemistry) PMID:12609596; (TS24, immunohistochemistry) PMID:12609596; 2 more
- Nrp1 (neuropilin 1): (TS21, RNA in situ) PMID:11442635; (TS23, RNA in situ) PMID:11442635; 2 more
- Tbx4: (TS22, RNA in situ) PMID:23341776; (TS22, RNA in situ) PMID:35914404; 11 more
- Myh7: (TS19, RNA in situ) PMID:15556938
- Plxnc1: (TS22, RNA in situ) PMID:15661641
- Osr1: (TS21, RNA in situ) PMID:16223478
- Pten: (TS25, RNA in situ) PMID:10381580
- Tgfbr2: (TS15, RNA in situ) PMID:8541216; (TS22, immunohistochemistry) PMID:9879710; 5 more
- Myzap: (TS20, RNA in situ) PMID:20093627
- Lrrk2: (TS22, RNA in situ) PMID:20403420
- Pkd1: (TS20, RNA in situ) PMID:10213389
- Acta2: (TS24, immunohistochemistry) PMID:32317081; (TS22, immunohistochemistry) PMID:32317081; 2 more
- Hmox1: (TS20, immunohistochemistry) PMID:37480265
- Pomc: (TS21, RNA in situ) PMID:29316344
- Nrg1: (TS18, RNA in situ) PMID:8302832
- Egfl7: (TS21, RNA in situ) PMID:15162510
- Npr3: (TS19, RNA in situ) PMID:15328023
- Stk11: (TS25, RNA in situ) PMID:10381580
- Tgfb1 (transforming growth factor, beta 1): (TS22, immunohistochemistry) PMID:9724050; (TS21, immunohistochemistry) PMID:9724050; 6 more
- Ptn: (TS22, immunohistochemistry) PMID:7867507
- Dicer1: (TS19, RNA in situ) PMID:16036130
- Ctsl: (TS20, RNA in situ) PMID:17500053
- Adh1: (TS22, RNA in situ) PMID:17626619
- Mir221: (TS25, RNA in situ) PMID:23409087; (TS26, RNA in situ) PMID:23409087; 1 more
- Lrpap1: (TS19, RNA in situ) PMID:15556938
- Nid2: (TS22, RNA in situ) PMID:12243745
- Pdgfc: (TS21, RNA in situ) PMID:10960785; (TS23, RNA in situ) PMID:10960785; 2 more
- Tia1: (TS24, RNA in situ) PMID:8759725; (TS22, RNA in situ) PMID:8759725
- Mest: (TS21, RNA in situ) PMID:7550314; (TS20, RNA in situ)
- Daam1: (TS17, RNA in situ) PMID:15533824
- Trp53: (TS22, RNA in situ) PMID:9651526; (TS20, RNA in situ) PMID:1821855; 1 more
- Adamts10 (ADAM metallopeptidase with thrombospondin type 1 motif 10): (TS23, RNA in situ) PMID:15355968; (TS25, RNA in situ) PMID:15355968
- Tgfbr1: (TS21, immunohistochemistry) PMID:9879710; (TS23, immunohistochemistry) PMID:9879710; 4 more
- Itga2: (TS17, immunohistochemistry) PMID:8725284; (TS22, RNA in situ) PMID:7521231; 7 more
- Pecam1: (TS20, immunohistochemistry) PMID:8937744; (TS24, immunohistochemistry) PMID:11254358; 1 more
- Unc5b: (TS21, RNA in situ) PMID:15186747; (TS20, RNA in situ) PMID:15186747
- Gli3: (TS22, RNA in situ) PMID:8150204; (TS20, RNA in situ) PMID:9268579; 4 more
- Lama2: (TS24, immunohistochemistry) PMID:9728058
- Ago4: (TS19, RNA in situ) PMID:16036130
- Htra1: (TS22, RNA in situ) PMID:14973287; (TS20, RNA in situ) PMID:14973287
- Icam1: (TS20, immunohistochemistry) PMID:8937744
- Fgf7: (TS22, RNA in situ) PMID:7655084; (TS22, RNA in situ) PMID:9428423; 3 more
- Meox2: (TS22, RNA in situ) PMID:9118475
- Sod3: (TS21, RNA in situ) PMID:21156216; (TS24, RNA in situ) PMID:21156216; 4 more
- Tshz3 (teashirt zinc finger family member 3): (TS19, RNA in situ) PMID:39420202; (TS26, RNA in situ) PMID:39420202; 2 more
- Ackr1: (TS22, immunohistochemistry) PMID:11444905
- Nup210: (TS22, immunohistochemistry) PMID:14697343
- Chrna5: (TS21, immunohistochemistry) PMID:21143907
- Rgs5: (TS22, RNA in situ) PMID:12598306
- Bmpr1a: (TS19, RNA in situ) PMID:15556938; (TS19, RNA in situ) PMID:8674409; 1 more
- Postn (periostin, osteoblast specific factor): (TS22, immunohistochemistry) PMID:23341776; (TS24, immunohistochemistry) PMID:23341776; 1 more
- Sema3c: (TS19, RNA in situ) PMID:11442635; (TS21, RNA in situ) PMID:11442635
- Vegfa: (TS26, RNA in situ) PMID:10813585; (TS19, immunohistochemistry) PMID:11066091; 5 more
- Neo1: (TS19, RNA in situ) PMID:9441666; (TS21, RNA in situ) PMID:15186747; 1 more
- Rfng: (TS21, RNA in situ) PMID:11044610
- Dock7: (TS19, RNA in situ) PMID:15328023
- Col1a1: (TS25, immunohistochemistry) PMID:18639653; (TS22, RNA in situ) PMID:8785585
- Trps1: (TS22, RNA in situ) PMID:14516672
- Hoxa9: (TS19, RNA in situ) PMID:22711520; (TS21, RNA in situ) PMID:22711520
- Plxnb2: (TS22, RNA in situ) PMID:15661641
- Hoxa4: (TS20, RNA in situ) PMID:2576648; (TS19, RNA in situ) PMID:9415485; 1 more
- Mki67: (TS24, immunohistochemistry) PMID:32317081; (TS22, immunohistochemistry) PMID:32317081; 2 more
- Calb2: (TS24, immunohistochemistry) PMID:26695618; (TS22, immunohistochemistry) PMID:26695618
- Brs3 (bombesin-like receptor 3): (TS26, RNA in situ) PMID:12959933; (TS22, RNA in situ) PMID:12959933
- Tcf7l1: (TS23, RNA in situ) PMID:11731265; (TS17, RNA in situ) PMID:11731265; 8 more
- Epas1: (TS21, RNA in situ) PMID:9545558
- Lmo7 (LIM domain only 7): (TS19, RNA in situ) PMID:15556938
- Mmut: (TS20, RNA in situ) PMID:23022071
- Casr: (TS21, immunohistochemistry) PMID:18955379; (TS24, immunohistochemistry) PMID:18955379; 2 more
- Nrp2: (TS23, RNA in situ) PMID:11442635; (TS25, RNA in situ) PMID:11442635; 2 more
- Slit2: (TS20, immunohistochemistry) PMID:12609596; (TS22, immunohistochemistry) PMID:12609596; 2 more
- Bpnt2: (TS26, knock-in reporter) PMID:18695242
- Des: (TS23, immunohistochemistry) PMID:9374392; (TS23, immunohistochemistry) PMID:23466739
- Tcf21: (TS22, RNA in situ) PMID:9507058; (TS20, RNA in situ) PMID:9733105; 1 more
- Fgf9: (TS20, immunohistochemistry) PMID:21750028; (TS20, RNA in situ) PMID:16494859; 1 more
- Cd248: (TS23, immunohistochemistry) PMID:16965941; (TS20, knock-in reporter) PMID:21402174; 2 more
- Uchl1: (TS22, RNA in situ) PMID:24123561
- Col1a2: (TS25, immunohistochemistry) PMID:18639653
- Id1 (inhibitor of DNA binding 1, HLH protein): (TS24, RNA in situ) PMID:8922523
- Myb: (TS26, immunohistochemistry) PMID:17330803
- Ago3: (TS19, RNA in situ) PMID:16036130
- Mgp: (TS20, RNA in situ) PMID:7754814
- Npas1 (neuronal PAS domain protein 1): (TS23, immunohistochemistry) PMID:17110583
- Fus: (TS21, RNA in situ) PMID:12950080
- Dlk2: (TS24, RNA in situ) PMID:30888503; (TS24, immunohistochemistry) PMID:30888503
- Sox12: (TS22, RNA in situ) PMID:18403418
- C79329: (TS19, RNA in situ) PMID:15328023
- Sema3a: (TS19, RNA in situ) PMID:11442635; (TS25, RNA in situ) PMID:11442635; 2 more
- Fn1: (TS21, immunohistochemistry) PMID:2209468; (TS24, immunohistochemistry) PMID:14499643; 4 more
- Grb2: (TS25, RNA in situ) PMID:7689150
- Hoxb3: (TS19, RNA in situ) PMID:8703472; (TS19, RNA in situ) PMID:9415485; 2 more
- Ndrg2: (TS25, immunohistochemistry) PMID:16520977; (TS23, immunohistochemistry) PMID:16520977
- Hs6st2: (TS17, RNA in situ) PMID:15499561
- Plxna1: (TS22, RNA in situ) PMID:15661641
- Pmp22: (TS24, RNA in situ) PMID:8847735
- Etv1: (TS23, RNA in situ) PMID:9285689; (TS17, RNA in situ) PMID:9285689
- Prkd1: (TS22, RNA in situ) PMID:16377259
- Retnla: (TS26, RNA in situ) PMID:15117738; (TS26, immunohistochemistry) PMID:15117738
- Ano1: (TS22, RNA in situ) PMID:18729231
- Fgfr3: (TS22, RNA in situ) PMID:16123981; (TS20, immunohistochemistry) PMID:32127497; 1 more
- Fam124b: (TS20, immunohistochemistry) PMID:23285124
- Pth1r: (TS21, RNA in situ) PMID:7524627; (TS20, RNA in situ) PMID:7524627; 1 more
- Jag1: (TS21, RNA in situ) PMID:11044610; (TS20, RNA in situ) PMID:9108364
- Cdhr5: (TS19, RNA in situ) PMID:15328023
- Tmem123: (TS19, RNA in situ) PMID:15556938
- Selenop: (TS25, RNA in situ) PMID:18956332; (TS23, RNA in situ) PMID:18956332; 4 more
- Ccn2: (TS26, immunohistochemistry) PMID:17330803; (TS20, RNA in situ) PMID:12712324
- Npnt: (TS25, immunohistochemistry) PMID:11470831
- Ctf1 (cardiotrophin 1): (TS23, immunohistochemistry) PMID:8625793; (TS19, immunohistochemistry) PMID:8625793; 1 more
- Robo2: (TS20, immunohistochemistry) PMID:12609596; (TS24, immunohistochemistry) PMID:12609596; 1 more
- Spry4: (TS19, RNA in situ) PMID:10330503; (TS17, knock-in reporter) PMID:29964027; 1 more
- Srsf3: (TS19, RNA in situ) PMID:15328023
- Mir19b-1: (TS19, RNA in situ) PMID:17765889
- Egfr: (TS18, immunohistochemistry) PMID:1728582; (TS23, immunohistochemistry) PMID:1728582; 1 more
- Sox4: (TS22, RNA in situ) PMID:18403418
- Ctnnb1: (TS17, immunohistochemistry) PMID:11731265; (TS20, immunohistochemistry) PMID:11731265; 2 more
- Atp23: (TS26, RNA in situ) PMID:35682694
- Foxg1: (TS15, RNA in situ) PMID:18023262; (TS19, RNA in situ) PMID:18023262
- Igf1r: (TS23, RNA in situ) PMID:7545402
- Ralb: (TS20, RNA in situ) PMID:11025226
- Thbs2: (TS26, RNA in situ) PMID:8400410
- Vtn: (TS22, immunohistochemistry) PMID:19760599
- Rarb: (TS17, RNA in situ) PMID:10842077
- Ccn5: (TS24, immunohistochemistry) PMID:18481203
- Sfrp4 (secreted frizzled-related protein 4): (TS23, RNA in situ) PMID:11731265; (TS20, RNA in situ) PMID:11731265; 1 more
- Palld: (TS22, RNA in situ) PMID:18924229
- Foxp4: (TS22, immunohistochemistry) PMID:14516685; (TS17, RNA in situ) PMID:14516685
- Pdgfrb: (TS22, RNA in situ) PMID:12598306; (TS26, immunohistochemistry) PMID:18213577
- Axin2: (TS22, RNA in situ) PMID:23341776; (TS24, knock-in reporter) PMID:19720827; 3 more
- Mir20a: (TS19, RNA in situ) PMID:17765889
- Vim: (TS20, immunohistochemistry) PMID:32017326
- Sfrp1: (TS22, immunohistochemistry) PMID:11731265; (TS19, RNA in situ) PMID:11731265; 2 more
- Vcan: (TS22, immunohistochemistry) PMID:19250981; (TS23, immunohistochemistry) PMID:26385570; 2 more
- Erg: (TS25, RNA in situ) PMID:10704859; (TS23, RNA in situ) PMID:10704859; 1 more
- F2r: (TS22, RNA in situ) PMID:8291612
- Dixdc1: (TS22, RNA in situ) PMID:16378754
- Mmrn1: (TS17, RNA in situ) PMID:14996434
- Mir130a: (TS25, RNA in situ) PMID:23409087; (TS24, RNA in situ) PMID:23409087; 1 more
- Ptch2: (TS22, RNA in situ) PMID:9858693
- Tbx2: (TS17, RNA in situ) PMID:23341776; (TS26, RNA in situ) PMID:23341776; 5 more

Further genes annotated to more specific terms (37):
Baz1b, Kit, Cyp26a1, Slitrk6, Ahr, Tgfb1i1, Rarg, Hhex, Foxm1, Tnfrsf19, Shh, Hif1a, Pou3f1, E2f1, Smarca5, Elk3, Aldh1a2, Adam12, Col18a1, Pou2f1, Nr2f1, Tcea1, Sox18, Sfi1, Epha4,
Meis1, Lhx6, Ets2, Hoxb8, Pitx2, Sox7, Hif3a, Spry2, Zfhx3, Brd7, Creb3l1, Foxh1

Structure: lung mesenchyme
Identifier: EMAPA:32866
Parent terms: is a respiratory system mesenchyme; part of lung
Child terms with annotated genes: left lung mesenchyme (46); right lung mesenchyme (50); lobar bronchus mesenchyme (22); lung rudiment mesenchyme (15)
